Gene set: Endochondral Ossification(Mus musculus)
Species: Mus musculus (genes given as human orthologs)
Database: Harmonizome dataset WikiPathways Pathways 2014
Link: http://www.wikipathways.org/instance/WP1270_r72216
Set type: pathway

Genes (59):
- ADAMTS5 (ADAM metallopeptidase with thrombospondin type 1 motif 5)
- DDR2 (discoidin domain receptor tyrosine kinase 2)
- SCIN (scinderin)
- GLI3 (GLI family zinc finger 3)
- TGFB2 (transforming growth factor beta 2)
- ADAMTS4 (ADAM metallopeptidase with thrombospondin type 1 motif 4)
- SOX6 (SRY-box transcription factor 6)
- IHH (Indian hedgehog signaling molecule)
- ALPL (alkaline phosphatase, biomineralization associated)
- PTH1R (parathyroid hormone 1 receptor)
- PLAT (plasminogen activator, tissue type)
- TGFB1 (transforming growth factor beta 1)
- PTH (parathyroid hormone)
- PLAU (plasminogen activator, urokinase)
- CST5 (cystatin D)
- SOX9 (SRY-box transcription factor 9)
- FGF18 (fibroblast growth factor 18)
- COL2A1 (collagen type II alpha 1 chain)
- FGF2 (fibroblast growth factor 2)
- NKX3-2 (NK3 homeobox 2)
- AKT1 (AKT serine/threonine kinase 1)
- CTSV (cathepsin V)
- MMP9 (matrix metallopeptidase 9)
- FGFR1 (fibroblast growth factor receptor 1)
- KIF3A (kinesin family member 3A)
- ADAMTS1 (ADAM metallopeptidase with thrombospondin type 1 motif 1)
- SERPINH1 (serpin family H member 1)
- MGP (matrix Gla protein)
- RUNX3 (RUNX family transcription factor 3)
- PRKACA (protein kinase cAMP-activated catalytic subunit alpha)
- IGF1 (insulin like growth factor 1)
- MMP13 (matrix metallopeptidase 13)
- THRA (thyroid hormone receptor alpha)
- PTHLH (parathyroid hormone like hormone)
- TIMP3 (TIMP metallopeptidase inhibitor 3)
- IGF2 (insulin like growth factor 2)
- MEF2C (myocyte enhancer factor 2C)
- ENPP1 (ectonucleotide pyrophosphatase/phosphodiesterase 1)
- BMP7 (bone morphogenetic protein 7)
- VEGFA (vascular endothelial growth factor A)
- SOX5 (SRY-box transcription factor 5)
- SPP1 (secreted phosphoprotein 1)
- GHR (growth hormone receptor)
- HMGCS1 (3-hydroxy-3-methylglutaryl-CoA synthase 1)
- PTCH1 (patched 1)
- STAT5B (signal transducer and activator of transcription 5B)
- CAB39 (calcium binding protein 39)
- CHST11 (carbohydrate sulfotransferase 11)
- STAT1 (signal transducer and activator of transcription 1)
- FGFR3 (fibroblast growth factor receptor 3)
- RUNX2 (RUNX family transcription factor 2)
- HDAC4 (histone deacetylase 4)
- BMP6 (bone morphogenetic protein 6)
- IFT88 (intraflagellar transport 88)
- SLC38A2 (solute carrier family 38 member 2)
- BMPR1A (bone morphogenetic protein receptor type 1A)
- FRZB (frizzled related protein)
- COL10A1 (collagen type X alpha 1 chain)
- IGF1R (insulin like growth factor 1 receptor)
